# MP_ABSENT_ARCUS_ANTERIOR

Organism: Mus musculus
Source: MSigDB 2026.2.Mm, Mammalian Phenotype Ontology

absence of the arch that connects the lateral masses of the atlas anteriorly and articulates with the anterior articular facet of the dens of the axis

Members (5):
- Nkx3-2 (NK3 homeobox 2)
- Chrd (chordin)
- Hoxd3 (homeobox D3)
- Hoxd1 (homeobox D1)
- Tbx1 (T-box 1)

Exact source: MP:0010729
